Organism: Homo sapiens
Source: Enrichr library Rare Diseases AutoRIF ARCHS4 Predictions
Set type: genes associated with a disease
Resource: https://amp.pharm.mssm.edu/geneshot/

Genes (200):
ABL1, ACTN1, ACTN4, ADAM33, ADAM9, ADAMTS2, ADGRA2, AFAP1, AKT1, ANGPTL2, ANKRD52, ARFGAP1, ARHGEF17, ATRN, B3GNT9, BCAR1, BGN, BMP1, C1R, C1S, CALD1, CALR, CALU, CAVIN1, CCDC80,
CD151, CD248, CD81, CDC42BPB, CDC42EP1, CDH11, CHPF, CHPF2, CKAP4, CLIC4, CLMP, CNOT12, COL12A1, COL16A1, COL18A1, COL1A1, COL1A2, COL3A1, COL4A2, COL5A1, COL5A2, COL6A1, COL6A2, COL6A3, COPZ2,
CREB3L1, CRIM1, CRTAP, CTHRC1, CTNNA1, CYB5R3, DAG1, DDR2, DOCK1, DVL3, EFEMP2, EHD2, EMILIN1, EPAS1, ERF, EVC, EXT1, EXT2, FBLN2, FBLN5, FBN1, FKBP10, FKBP9, FLNA, FN1,
FNDC3B, FRMD6, FSTL1, GALNT2, GANAB, GAS6, GNG12, GPC1, GPR107, GTF3C1, H6PD, HDLBP, HEG1, HTRA1, IGFBP4, IGFBP6, INPPL1, ISLR, ITGB1, ITGB5, JCAD, KANK2, KDELR1, KDELR2, KIRREL1,
LAMA4, LAMB1, LAMB2, LAMC1, LMNA, LOX, LOXL1, LOXL2, LRP1, LRP5, LTBP1, LTBP2, LZTS2, MAN1B1, MARVELD1, MFGE8, MMP14, MMP2, MOGS, MRC2, MRGPRF, MXRA5, MXRA8, MYH9, MYL9,
MYLK, MYO1C, MYOF, NAGLU, NDST1, NFATC4, NFE2L1, NIBAN2, NID1, NID2, NOMO1, NOMO2, NOTCH2, NUCB1, OSMR, P3H3, P4HB, PAMR1, PARVA, PCOLCE, PDGFRB, PDIA4, PLOD1, PLOD3, PLXNB2,
POFUT1, POFUT2, PRRX1, PTK7, PXDC1, PXDN, RAB11FIP5, RCN3, RECK, RHBDF1, RRBP1, RUSF1, SCARF2, SDF4, SEC61A1, SELENON, SERPINH1, SH3BP4, SH3PXD2A, SH3PXD2B, SHC1, SLC12A4, SLC39A14, SLC39A7, SLC4A2,
SLIT3, SNX33, SORBS3, SPARC, SSC5D, STC2, SURF4, SYDE1, TAGLN, TAOK2, TEAD1, THBS2, TIMP2, TM9SF4, TMEM214, TNS2, TPM4, TRAM2, TRIO, TSPAN4, TSPAN9, TWIST2, VASN, YAP1, ZC3H7B

Gene list: Temtamy syndrome
